heart (part 1 of 3)
Sus scrofa, TISSUES (Jensen lab), experiments channel; confidence from 1 to 5

1: A hollow muscular organ of vertebrate animals that by its rhythmic contraction acts as a force pump maintaining the circulation of the blood. 2: A structure in an invertebrate animal functionally analogous to the vertebrate heart.

Identifier: BTO:0000562
Parent terms: part of cardiovascular system
Child terms with annotated genes: heart ventricle (6068); atrium (6108)
Aspect: BrendaTissueOBO
Further genes annotated only to more specific terms: 403

Genes annotated directly (3):
- GLI4 (GLI family zinc finger 4): confidence 1, Aarhus | confidence 0, Array; Aarhus
- NFAT5 (nuclear factor of activated T cells 5): confidence 1, Aarhus | confidence 3, Array
- TECPR2 (tectonin beta-propeller repeat containing 2): confidence 0, Aarhus | confidence 1, Aarhus

Genes annotated directly: confidence 1, Aarhus (1164):
CTCF, MFSD12, METTL23, TMEM14A, CPSF7, FIBP, C9orf40, SRP19, C6H1orf50, CNN1, MAP3K4, PTPN6, UBR5, TWNK, SLC38A3, TUT1, SPOUT1, AGRN, RASA1, ADRA2C, INTS10, MIER2, MED21, RAB3IL1, CFAP184,
GIN1, MAGOH, CEP83, BEX1, HMCN2, XKRX, FPGT, TEX30, AP3D1, CETN3, POGLUT2, B3GALT6, NKAIN1, KBTBD4, DNMT3A, HERPUD2, LOC100625207, ENOX1, SANBR, EPS15L1, FAM111A, C6H1orf174, KLHL23, HPS4, PCNX3,
CAPG, RAD1, REEP2, LAGE3, SSX2IP, PNN, ANKZF1, LYRM7, ELL3, THBS4, B4GALT7, MAP1A, SNAP47, GALC, CFAP126, PNPO, TMEM161B, TF-2, SCN3B, LRRC59, TSEN34, PCDH12, TRPM4, TMF1, GCHFR,
ECSCR, CKAP5, NOTCH3, SLF1, GABARAPL1, SLC12A2, INO80B, ATG10, COG3, EIPR1, P4HTM, PLA2G6, SAC3D1, TSC22D4, NTHL1, TMEM53, SGSM3, SDHAF3, PTCD1, SAT2, CAMLG, CTR9, TGFB3, LOC100517502, AZGP1,
MYOC, QSER1, MLH3, LAMA2, LYSMD1, C5AR1, ADCK2, PKN1, SNRPD1, CHMP1A, UBE2L6, SLX9, DHRS13, TTC19, VPS37B, FBRS, ARV1, PRPF31, PGM3, TTC38, RHOF, CC2D1A, GABPA, SCGB1A1, MIPOL1,
PLEKHH3, PAK4, LOC110259374, NAT10, LOC100521069, CDK5, SRPK2, KANK3, NUDT15, POLR1C, ZNF691, FAM161A, PPP4R1, GLE1, MPND, FBXO10, MIX23, KIAA1191, PIP5K1C, TMEM126A, ZNF454, RAD50, F1SL35_PIG, TRMT10C, RGMB,
SIGMAR1, KDSR, THAP2, CACFD1, GIMAP4, FZR1, EBPL, CDC42SE2, FGA, PIGH, BEND6, MARCHF8, DNAAF10, MT-2B, HJV, IL2RB, SORD, EGR1, MRPL51, C14orf119, AMMECR1L, DDX46, ZFP62, TNFAIP1, ST3GAL1,
ZNF704, ALDH2, RWDD3, MYL11, MLLT1, COL4A5, FBXO38, RGS12, ARAP1, AKAP8L, ALG12, DNASE1L3, PPP1R3F, NEIL2, KLHL8, LONP1, ZNF181, FKRP, FAM177A1, DMTN, WDR36, SAFB2, UTP14A, MOGS, LGR4,
ZNF316, MARCHF7, TRIM32, EHBP1L1, RFESD, FADS2, CYP4F8, AK6, MDK, SH2B2, CDO1, EXT2, ARL5B, YAE1, HPS5-2, MPV17L2, WDR74, SEPTIN6, ERCC4, PGAP4, C9orf64, SSBP2, DAXX, ZNF205, IL27RA,
MOB3A, SLC25A39, PLCL2, MRPL32, SFT2D2, CCL2, MAGEF1, ZBED5, EPM2AIP1, THAP1, MBD1, NEURL2, SLC35E1, NUP43, RNF6, FAM20C, GATB, TMEM134, PLIN5, AKAP8, RGS3, DVL2, ADRA1A, PNPT1, VASN,
TTC17, PSMD5, IQCB1, RPA2, SOX7, GPATCH11, FASTKD2, PLA2G4A, LAD1, CPT1A, IFT27, PPP2R5E, FAM219B, PIGS, PRPF18, MSTN, MCOLN1, KLHDC8B, MAML1, FASTKD1, TEPSIN, TSLIG1, RIPOR3, RAB8A, PRXL2A,
RIOK2, VPS37C, NEK6, AQR, SRPX2, UTP6, DCUN1D2, FAM110B, CTNND1, GTSE1, FADS3, PDCD10, KHDRBS1, PODXL2, ISG20L2, ETV2, SNAPC2, RSL24D1, SPRYD3, NANS, TARS3, IL6R, TRIP10, SH3GL1, IFT25,
HID1, SLC25A23, TBKBP1, GAR1, NAA40, ZNF280D, PXYLP1, RRP36, OSBPL9, MPHOSPH10, ATOSB, APC, MPP1, RESF1, RPL7L1, MEX3D, ZDHHC8, AP1AR, F1RUF1_PIG, ADAMTS1, RNF25, ELK3, RIOK1, DDX27, CDKN2D,
TOP3B, MGAT4D, ZRSR2, VWA8, LOC100626247, RCN1, BMPR1B, MAPK9, TYW1, ARRDC2, ZNF322, POP5, LOC100627283, ST8SIA4, LOC100738822, ZCCHC9, CYB561A3, GPKOW, GEMIN8, TCIRG1, ASB18, CDC37L1, DMAC2, P3H4, POLA1,
TRMT5, NVL, FUZ, PHAX, DEFB1, C11orf68, NPNT, MUC20, TGFBI, DERA, ZFPL1, EARS2, BORCS6, C21orf91, LOC106505010, HACL2, MARK2, PEX7, GOLGA5, INMT, MAP3K10, CHRAC1, OLFML1, SNX10, ATXN10,
CARNS1, NUMB, FOCAD, TREX1, NOC2L, VSNL1, A0A287BAP6_PIG, MYL4, ATAD3A, BRMS1, CDC14B, CNP, ADRA1D, GIPC1, KIAA1217, GPR137C, LRRC75A, ZNF570, YARS1, TCP11L1, NLRX1, DUSP23, MSANTD4, METTL14, DNPH1,
LOC100157017, TMEM106C, CEP19, ALDOB, XTBD1, ZDHHC5, PAAF1, ALS2CL, HSPBP1, ZFP28, ABTB2, SIRT6, TECTA, B3GALT4, ZNFX1, OSBPL11, NDUFC2, ARB2A, TRPT1, CMSS1, TOGARAM1, TOMM6, KBTBD2, ARMC8, ZNF260,
C19orf53, PLEKHO2, ATF1, LOC100738508, USE1, SUPT16H, MYO9B, SMAD5, SLN, NOB1, TBC1D25, TYK2, VPS45, GEMIN2, LGALS3, TRIM22, ASRGL1, NUDT12, HARS1, RNFT1, MCC, RUSC1, PBLD, DHODH, ADSS2,
PHF13, ZFYVE19, CORO1B, NPHP1, GNL3, ZC3H11A, BRWD1, ANKHD1, CWC27, TMCO6, RNF208, AZIN1, PROSER1, MED11, MYL6, B9D2, SAMHD1, CRYBG1, CERS4, MID1IP1, CLASP1, ELP4, EAF1, VPS16, NDRG4,
COLGALT1, ADAM17, SLC15A4, ERAP1, ALKBH7, DPY19L1, FOXK1, SLC6A11, STARD3NL, RIN2, WDR5, ERAP2, BBS2, S100A4, SPATA24, SIPA1, PLEKHJ1, A0A5G2R996_PIG, ZNF461, RMND1, ARL3, KCTD13, BLVRB, LOC100620992, NOP14,
NUDCD2, PLEKHA7, PTPN2, ABLIM3, UEVLD, ICAM1, DPH1, ACOT4, PELI1, I3L6E6_PIG, ARL6IP4, FERMT3, SACK1G, CDC23, RABGGTA, COMMD10, PYCR2, DNAJC18, GNPNAT1, CDC42EP2, CXorf38, ABHD17B, SPIRE1, LOC100525275, KLHL15,
CD209, USP33, GGCT, LENG9, SERINC4, MOCS3, FIZ1, PDE4A, LSM14B, TBX2, UNG, GPALPP1, LIPC, RBBP4, LCN2, C2H11orf24, MFSD1, ZNF283, GPATCH3, ROGDI, NT5C3A, TIGD7, BDNF, RBM25, FBXO31,
RMND5B, CFAP410, HIC1, CASP6, ZNF598, FRA10AC1, HOMEZ, TPGS2, ACTR5, SEC24A, PGLS, CCNYL1, KLF10, PEX2, RNASEH2A, DCAF15, LENG1, ZNF383, LPCAT4, AP3B1, TCF3, CCDC51, ANKRA2, MARS1, LOC110255209,
GPR137, F1SBB9_PIG, RPL15, RCN3, I3LEF0_PIG, AP1M1, B3GALNT1, BDH1, LRRC42, MED16, UCHL1, TXNDC9, XAB2, METTL5, DHRS1, IFT38, YTHDF2, APOC3, DCBLD2, THAP6, UBAC2, MVB12B, ARSK, DNMT1, SBK2,
FAM133B, LYSMD3, LSS, VPS9D1, GLIPR1, FBXL7, PSMG2, HAGHL, PPP1R18, C4H8orf76, FBXO22, CNN2, BRD8, WDR33, ZNF189, TBC1D24, FBXL17, SAMTOR, KDM4B, JUNB, AGFG2, SEPTIN10, NMNAT1, FAM167B, RALGAPA2,
RRM1, PUSL1, UMOD, EIF2S3, IFT22, G6PD, DAPK2, ZNF638, SBK1, CHFR, HIPK2, SPG21, SERINC5, PPRC1, TBC1D20, LOC102164731, CBLL1, SIL1, GNPDA1, LOC100516084, ZNF22, ATP13A1, BET1L, NF2, CMTM6,
RAB24, PNPLA6, FAM151B, TMEM223, PHACTR4, F3, TIMP4, SPSB2, PDLIM4, PALM, TSTD1, TSLIG3B, PGBD1, VPS13C, TRIP6, DRAM1, MRPS14, PIGX, FAM234A, TMA16, RNF216, RBIS, IFT81, MMRN2, ZBED3,
EFHC1, CXorf56, NUDT5, HPF1, TMEM186, FAM13B, SBF2, LARP1B, TOPBP1, LOC102162880, SYVN1, BRCC3, USP20, LOC106510284, USP16, STX10, DPYSL3, FAIM, SPPL2B, RIC8A, NET1, B3GNT2, ATP6V0A1, UBN1, POLE3,
ELK4, CCDC89, NUBPL, SCAMP4, TRNP1, PTBP1, CPQ, REXO4, BEX3, SEC22B, TSLIG3C, ARMC2, SHROOM4, I3LQC1_PIG, AFAP1L1, ZCCHC8, CBLB, HIGD1B, GNMT, SHD, A0A480K168_PIG, MAGEH1, F1RJ99_PIG, ZNF12, MRPL9,
CEP120, SH3RF3, MED31, ZC4H2, CIPC, A0A5G2QXZ6_PIG, PPFIA1, COMMD9, ZNHIT2, A0A287ANG8_PIG, HAUS2, RFTN2, F1SPW0_PIG, SLC39A6, SNX24, CCDC62, FDXR, RAB2B, PDGFRB, GCNT3, TMEM38B, ZNRD2, PEX3, LOC100520117, CHML,
SNX15, AXIN1, GZF1, PIK3CA, GABRA4, RPS6KB2, BTBD10, SMIM14, SMG8, TMEM242, DDX49, LMCD1, PRMT8, BCL7A, UBR7, ARHGAP26, LAMTOR2, ADM, TOR1A, ALDH1B1, TIAM2, MEN1, DHX8, MAPK8IP3, GJC1,
IFT20, CFAP20, LMO2, DDB2, MSMB, DCPH1, SFTPA1, GNLY, MITD1, ARF3, HES1, S100A16, THOC3, DPH6, B3GNT3, ACBD4, MTA2, MTMR4, GCDH, BCKDHA, MOCS1, POLR3H, PRR16, RASGRP2, ZNF622,
SWAP70, HSD3B7, SH3BGRL2, PELI3, YJU2B, YEATS4, CLK4, LHFPL2, UBE2F, SYCP3, AADAT, SPTLC1, SUMF1, R3HDM4, NOP56, SULT2A1, TCF7L1, PDE3B, LCMT2, PIP5K1B, DNASE2, MYH8, TKFC, SLC25A14, PPP1R14A,
RORC, HAUS8, HARS2, SMC5, POLR2D, RAB33B, I3LH22_PIG, RAP1B, AACS, LOC100519098, ZC3H8, ARHGAP10, ARL4D, WSCD2, ZHX2, POLK, TBC1D9B, TCOF1, ASL, BAD, COQ10A, FASN, SUV39H2, ACAA1, FAM131A,
MAD1L1, LOC100621389-2, OCEL1, HK2, GFM2, ARSB, CHERP, DIPK2A, CLTRN, CCNL1, CD14, F1SF34_PIG, PHF24, COPB1, EIF2AK4, WDR41, ETAA1, IDH1, CRELD2, MTRF1, MED30, CCDC122, TPMT, NUDT16L1, CMTM8,
ZFX, MPG, SEPTIN4, ZNF84, CEPT1, FNBP4, TM7SF2, AGGF1, RIPK1, GRWD1, MTUS2, DKK3, ZNHIT3, WIZ, DNAAF2, MAD2L2, CHD3, MIIP, MS4A2, KAT5, IFI44L, CERCAM, ZNF568, C15orf40, LYL1,
GATD1, NAA20, HDAC3, A0A286ZLJ2_PIG, SKIC3, LOC100626988, YTHDC2, PARD3, PNCK, GUK1, ARHGAP1, IBA57, TMEM220, TYW3, ALDH1A1, CBR1, NAT9, LSM5, CCZ1, CEP63, PLCB3, ZNF503, IRX4, HBEGF, UNC5CL,
TMEM35A, RNMT, ZNF786, CDCA4, FLI1, PRPSAP2, SCARF1, CEP44, ERBIN, CSE1L, SLC39A13, SPINDOC, RAMAC, H2AX, NBAS, HERC3, JMJD4, TP53I11, FOXRED1, TSPOAP1, ACAP2, KIAA1614, RCE1, CEP170, MAPT,
ZFYVE16, MTRF1L, DEDD2, LARS1, TARS2, PIM3, ASB10, RUFY1, PLSCR3, PAQR9, FHOD1, COX16, NADK2, GTF2H1, PRELID1, WEE1, SMPDL3B, NCALD, ERF, ZNF667, LFNG, TSPAN4, PTGS1, CDADC1, STN1,
UBE3D, SLC35A3, FADS1, MCF2L, ARAP3, XRCC6, TIE1, MIOX, GRK2, NAB1, PHOSPHO1, KLC4, DOHH, METTL13, CD40, FAF2, PEX16, LYPLAL1, PRELID2, ARHGAP18, API5, RUNDC1, RHOD, INO80C, PIN4,
SELENOI, CKAP4, PRPF19, GPR34, GCNT1, NAV2, RNF113A, USP46, TSPAN17, ATG12, ARL4A, FBXL12, ZNF789, QTGAL, SLC29A2, DEPTOR, METTL18, FASTKD3, TBC1D10B, MRTO4, PPCDC, SERPINB6, IFIT1, DVL3, LZTS3,
GPN3, MARCHF3, NBEA, ELAC2, ELP6, CYBC1, TFDP1, CSTF2, PFDN4, KRT8, SHB, YJU2, UBE2J2, ADAMTSL5, CCDC91, NUDT22, CCDC28A, SCAP, PRMT3, EFEMP2, THOP1, LOC100526209, GAPDHS, F1SSK4_PIG, PPAN,
AP2A2, F2R, NSMAF, AMPD3, TNNC2, FARSA, HPCA, FIG4, NUCB2, KDM3B, FAM174A, FNIP1, GEMIN6, MED18, PBX3, SLC67A2, PHKG1, SCYL1, RSBN1, PITPNM1, CARS1, MED19, TRIP4, FASTKD5, C5orf22,
APBA3, FOXP1, ANKRD54, LYSET, NAF1, HSD17B11, COL5A3, FAN1, MAP1S, RBP7, RPS6KA4, ICE1-2, WDFY1, AGBL5, C19orf25, IFITM1, AIMP2, PELP1, OTUD6B, AFF1, SLC4A2, LTBP3, SWSAP1, HECW1, TMEM208,
MRI1, CCDC112, CDC42EP1, CFI, SPIRE2, HEMK2, PRRC1, PHOSPHO2, KLRK1, ZFTRAF1, PATL1, SIRT4, PHLDA2, ZNF628, NUP37, TMEM100, SLC9D1, DIAPH1, NR1H3, F1RQ46_PIG, LTO1, ABRAXAS1, SIAH2, MAN2B1, ATP6AP1L,
BAK1, FLYWCH2, SYT7, WDR18, ARFGAP2, POLD4, HDDC2, NOSIP, SH3BP5, KLC2, TAF1A, TRAF6, MAP2K7, FOSL1, SENP6, MXRA8, A0A5G2QNQ5_PIG, NFATC3, ICOSLG, PC, FAAH, MOCS2, HES2, GATAD2A, PURA,
FRMD5, PCTPA, SIN3B, TRMT1, SCAMP1, MIB1, HEXB, ZNF672, TGIF1, I3LCL5_PIG, ZFP69B, C16orf87, URI1, TRIM2

Genes annotated directly: confidence 1, Aarhus | confidence 0, Array (1243):
ADPRS, RFK, MAN2C1, IFT43, HSPA14, TKT, MED25, GGA3, PPM1J, RPA1, TP53RK, ICE2, PTPRU, GOLT1B, FTSJ3, FBXL18, KDM1B, GSKIP, PGD, TENT5B, TNPO2, DECR2, COMMD2, SMARCA1, PEF1,
ADAM15, RILPL2, UBOX5, DMAC2L, SRSF9, TMEM160, PRPF3, FAM78A, NUB1, ISLR, CCDC71, MYPOP, SOCS7, MVK, NOPCHAP1, RAB4B, THAP7, FAM193A, THAP4, PWP1, SUPT6H, ATP6V1D, GIPC2, C11orf54, NEU3,
CNPY3, RAP1GDS1, KLHL20, ANKS1A, I3LND9_PIG, STING1, HYOU1, TFE3, RFC4, NME3, ORMDL2, TBC1D22A, ALDH16A1, ADAM8, GNG14, EIF2B3, KHK, GRB10, KAT2A, ARL2BP, RSAD2, BACC1, SMAD7, SPOCK2, TRIM3,
ANGEL2, KCTD6, GJA5, UBA7, TBCCD1, ST6GALNAC6, CDYL, TTC4, RNF214, INTS1, UACA, TAMM41, PYROXD1, NEURL4, ZNF174, WRAP53, CNPY2, ZER1, ACTR6, RRM2B, GNPAT, NKG7, CCDC61, NOL10, CMPK2,
PALS2, PPP2R5D, SDAD1, ZCRB1, NOS3, SLC33A1, SEC23B, SMPDL3A, ANAPC5, RMP64, UTP18, DZANK1, JAK2, NPC1, CDPF1, ZKSCAN5, SMPD2, P3H2, LACTB2, MCRS1, COG2, MRPS18B, TMEM222, HTT, UROD,
INTS13, FKBP14, ADPGK, PRKAG3, TRAPPC14, MIGA1, POLR3E, TRMO, TRNT1, IL10RA, KCTD10, B4GALT3, ALDH1A2, NUP35, RCHY1, URGCP, THNSL1, PEX14, PIK3IP1, DTX3, UBTD1, HNMT, CCDC126, PPM1G, PRKRA,
GUSB, PRSS55, UBIAD1, FGF2, TMEM230, RAB3IP, RPAP1, NRIP1, LMTK2, LOC100523624, PRPF40B, MID2, DMXL1, USP54, ATP1B2, I3LQ36_PIG, COP1, DDX24, DHX57, ARHGEF10L, ACVRL1, FZD6, IGF2BP2, GRTP1, ZBTB7B,
BAIAP2L1, HEY1, SLC37A1, SLC1A2, TAF12, TIMM22, SMAD6, C4orf33, TAF3, PMEPA1, ZNF777, TSTD2, NSMCE4A, KHNYN, TRAF4, C17orf80, UNC13B, LARS2, BCAS4, C5orf15, FAM43A, CSK, EVI5L, CERT1, SH2D3C,
KLHL3, KLHL4, BID, FAH, SLA-DMB, SNX14, YIF1B, METAP1D, ECD, HAT1, ETV3, LRRC24, AGTPBP1, FAM222B, GSE1, MYO1B, NOLC1, NOCT, OLFM1, STRIP1, ZC3H3, EED, GATA2, PCID2, MTG1,
TBC1D14, CFAP36, SIRT1, LIN52, EMILIN1, PRXL2B, HSDL1, ZNF25, TRAFD1, CHSY1, IL33, CCNQ, MSL1, NICOL1, MED10, AEN, TBC1D31, KANSL2, PPP1R10, FAM124A, SNX11, FAM3A, NARF, PKD1, CCDC102A,
TCERG1, LOC100153598, PRKD2, ZNF839, PPP1R3B, TEFM, RHBDD1, ZNF79, RNF26, EFCAB7, SPNS1, MRPL36, SOX11, INPP1, STARD13, GPRC5B, AKIRIN2, ATXN7L3, GORAB, TBC1D15, CEP57, EXO5, MAP3K14, PHF14, LOC100510975,
HINT3, SRM, TMEM63A, ATIC, DYRK3, RIPOR2, TMEM129, FN3KRP, MX2, OTULINL, TENT4A, LRATD2, C1GALT1, PEX11A, POMT1, MAIP1, C2orf76, CUTC, LIN54, RNF121, KLHDC4, TCF15, MMGT1, NT5M, GNPDA2,
CCDC92, PABIR2, SLC38A10, TP53BP2, GON4L, MOSPD2, RNF122, TBC1D7, KLHL21, LCP1, RBM27, STARD8, PRRC2B, CC2D1B, CPSF2, LARP6, LNPK, PICK1, P3H3, ARHGEF15, DCPS, NCOA7, KIAA1143, CYP51A1, FUBP3,
SMOC1, POLR3B, POLR1B, KDM3A, ZNF740, TGFB1, VGLL4, MPI, GIGYF2, RBM15B, TCTN2, ITGBL1, ICA1, DDX51, ENPEP, CDK15, MED8, EBP, MTX1, ASNS, SETD1A, YLPM1, INTS4, DGKZ, PRICKLE3,
SCO1, HMGXB3, PNO1, CD44, B4GAT1, PDCD2L, GEMIN5, TSPAN18, NECAP2, PEX13, CORO1C, POFUT1, ARHGEF11, IL34, TRIM68, SH2B1, AP5M1, ZNF366, MON1B, NUDT19, OSTC, ABTB1, CCNC, NCAPH2, ARL10,
HSF2BP, IFFO1, PELO, CTNNBL1, EFCAB11, HEBP1, NUDT6, AMIGO3, JCHAIN, FRG1, DCLK2, SMN1, NKIRAS2, SLC75A1, RBBP9, KIAA0513, MAP2K5, CRYZ, PRADC1, SCNM1, POGLUT3, CIAO3, PBDC1, BAHD1, AARS2,
MOB4, PDGFA, PLIN2, ARID4B, RNF157, METTL22, USP10, KIF3C, CXCL16, LOC110259265, AKT3, CINP, COIL, PJA1, PPID, CPOX, PMS1, SMIM19, GALM, TRIM45, STOX1, NEK1, B4GALT2, ADCK1, WDR25,
POLL, AEBP1, GTF3C3, RARA, NELFA, MTMR14, UTP11, TNFRSF17, CHPF, THBD, ZC2HC1A, ACAD9, POLG, LNPEP, XPO4, C1orf53, ZC3HC1, SUGP2, PRPF4, IRGQ, STK16, TTF1, G6PC3, TP53I13, DHX40,
SCUBE2, CLK3, DIP2B, UCK1, ANKRD27, PHTF1, CRYL1, CLEC2B, VMO1, PHYHD1, PHC1, SPP1, IPO8, SOCS6, RAD17, SENP2, C12orf10, ERN1, HSPA13, RCL1, ZNF697, FGF9, UBE2QL1, ATF5, JADE1,
NPM3, AASDHPPT, ZSWIM6, WHAMM, PPFIA4, ARHGAP23, ASB13, ABCA1, SHE, ABHD13, HLX, METTL6, ANKMY2, STYX, TAPT1, ZNF576, ENDOG, EPDR1, SOCS4, C1orf210, METTL4, CHM, SRP54, ABL2, PNKP,
CLN5, FOLR2, PIAS4, ATG2A, DPM2, NOSTRIN, PUS3, PCED1A, TELO2, ABHD17C, TMEM8B, GCLC, LOC100519177, PHYKPL, LRRC32, DHX36, GAPVD1, USP36, TUBGCP3, UNC50, DDX42, BCOR, ZNF281, PRMT9, INTS11,
FAM162B, SMARCD2, LRSAM1, TASOR2, RTP3, LONRF1, MMACHC, RGP1, ARID1B, PPARGC1B, TOPORS, PUS7, CROT, UTP3, C3H2orf42, RPS27L, DYNLT3, MRS2, FKBP7, NSUN4, CRLF3, RHBDD3, XRCC5, SEMA3G, PDE12,
MAST2, SLC4A1AP, JMY, CDH11, UBA5, IFRD2, RDH11, PARS2, STAMBPL1, CEBPG, OSGEP, SLC2A11, SIPA1L2, MTFMT, DHX29, RAB11FIP3, CD68, KBTBD3, NUDT17, LMBR1L, PDGFB, NFX1, STAG1, FBLIM1, SLC35A2,
DCAF12, LOC100522401, FLYWCH1, ANKRD46, SPART, BIVM, SFT2D3, ICE1, NDOR1, LMBRD1, LAPTM5, FKBP1B, BLVRA, OTUD7B, USP21, NXPE3, CCDC136, MTERF2, VPS18, MYLK, RFLNB, PPP1R3D, PLCD3, RNF123, NEU1,
APBB1, BPHL, PRPSAP1, CD248, I3LFU3_PIG, A0A286ZHX0_PIG, NOL8, GTF2H3, RANBP6, IPO4, RGS2, PTGFRN, TOM1L1, POFUT2, AMBRA1, TCEA1, CAMKK1, RNF20, RRS1, PHACTR1, KMT5B, CPE, PLCL1, LOC100622780, MED17,
PWP2, ADPRH, ATP8B2, RAB8B, ZNF76, THAP12, POLR1E, SNRPG, VPS8, EFL1, LOC100620532, SECISBP2, HEXIM2, SBF1, HYAL2, ENHO, SETD1B, STX4, GMDS, PPP6R3, GOPC, NTM, MORC3, BET1, PAQR3,
SCARA5, COX18, POLD2, OLFML3, L2HGDH, EBNA1BP2, RPUSD1, WASHC1, KIFC3, ERCC8, ZNF250, TAPBPL, C1D, VPS33A, SMYD5, KLHL32, JMJD6, PIGF, ZSWIM8, VMA21, TP53, DGAT1, NXT1, SLC25A24, SC5D,
ASXL1, KRIT1, ADAR, C2orf49, PTK2B, UBXN8, AP4B1, ZNF2, MTERF1, ZNF518B, PAG1, RHBDF1, MLH1, TIMM29, C8G, MCUR1, HOGA1, THTPA, OSR1, ATXN2L, SERPINB1, FRMD8, FGGY, SLU7, LUC7L,
DET1, GLMP, ACOT8, TARBP2, DHX30, AATF, SLC7A7, BAIAP2, TMTC4, HSF2, TATDN1, SLC35A1, VCF1, DCAF10, PYM1, PLCG1, S1PR2, CBX4, NAA30, IRF2BP1, PLP1, PRKAR1B, SLC35F6, ZPR1, CDR2L,
PRKAB1, RCCD1, LOXL1, KATNA1, SLTM, NKAP, ZC3H6, EDEM2, HEATR1, MKRN2, ZNF514, DNAL4, CLPTM1L, DBNL, METTL21A, THAP3, EMC9, SMTNL2, RDH14, TSPAN11, CLIC2, RBKS, TMEM115, PDE7B, CCDC85A,
MCU, SATB1, SNRNP48, TMEM177, PWWP3A, GGT5, WIPI2, CARHSP1, CLCC1, ORAI1, SUCO, C1orf115, CHMP6, SNX16, OGFOD3, SLC25A25, VRK2, MYD88, SNX33, OTULIN, MIDEAS, HDAC8, C7orf50, TJP2, SYMPK,
CLCN1, TAF13, LOC100739490, NEK4, CXCL10, MGME1, RNF141, SEC31B, PPOX, OXSM, TRUB2, NSRP1, ARID5A, CCDC9, WDR24, TMEM150C, C12orf65, FAM131C, ALKBH8, WAPL, PTH1R, WIPF3, AGAP3, NUP188, MOB3C,
DNAJC2, SCRN2, OMA1, GTPBP10, EOGT, RRP9, INKA2, C12orf49, NOAZFP, C19orf54, IFIT2, SYNC, PPIL1, NUP54, PSEN2, GPC4, CBX1, DNAJC28, PPM1M, ARRDC3, CUEDC1, POP4, ZW10, SHARPIN, NCLN,
ZNF143, DIS3L2, TMEM170B, THUMPD3, ZNF687, CADM4, RASGRP3, ZDHHC7, NGDN, SELENOS, ARHGEF25, MPHOSPH8, JADE3, PPIH, GOLGB1, SKIL, EFNA5, CTBP2, PPP1R26, SLC25A13, MIB2, DUSP28, ASAP1, CDC25A, WDR11,
KSR1, SART3, ZFYVE27, LOC100521877, LYPLA2, GPD2, ALOX5AP, UBXN2A, NDUFA6, XPOT, ZNF830, KY, PPP2R5B, MTM1, LOC100520992, TMEM140, EGFLAM, SLC25A33, KCTD20, LOC100520329, CPXM2, OSGIN2, APEX2, NIPAL3, ZFYVE26,
RAB13, TAF8, RASSF1, VPS52, MINDY3, CAND2, IFI44, TMEM168, SARS2, MPDU1, QSOX1, NFRKB, RUVBL2, RNF40, PSMD9, MAN1C1, SUN1, GLT8D2, RSRC1, TCAIM, IFI35, CRY1, ARHGAP12, CNNM4, GNL1,
IRF1, MMP23, GLCE, FAS, PRKCH, RTCA, ERBB2, ZNF787, THUMPD2, LEPROTL1, ADK, POLR1A, PHKB, VCPIP1, CDKN2AIP, C4H8orf33, ALDH1L2, GTF3C1, BBS4, RPUSD3, TRABD, NOC4L, SORBS3, SMC4, TNS2,
ASNSD1, BMP1, ATG14, GGNBP2, ZNF7, BST1, EXOSC1, NUDT2, AKIP1, SLC5A6, CLYBL, TTL, GMNN, ZNF235, RXYLT1, ARGLU1, GLMN, KANK1, RUSC2, NFKBIE, F2RL2, TBC1D8B, MTA3, C1GALT1C1, C12H17orf75,
UXT, VWA1, APIP, RBP1, SH3GLB2, LZTFL1, LIMK1, POLR3D, SELENOO, ZNF274, NUBP2, ZNF689, PLEKHO1, CAMSAP2, LYAR, INTS8, STRBP, NIP7, ACOX3, EIF2D, ZBTB33, RCC1L, ACYP1, MTRR, ATOH8,
SFTPC, GSDME, NOP2, GFER, SIK1, KIAA0040, RNLS, VPS37D, CHST12, BRMS1L, PEBP4, DFFA, FYB1, DNAJC16, CRTC2, CCAR2, GPN1, TSC2, ZNF629, BCL3, DENND4B, INIP, DOK7, KMT2B, AS3MT,
PPP1R9B, LMNB2, LTV1, LOC102164650, HSPA12B, DDX56, LIPM, RPS6KA5, OSGEPL1, KCTD12, TMEM106A, PPP1R8, SLC19A1, ZNF146, NR3C1, SEMA6C, WFDC3, GATAD1, AASS, DDX20, TMEM42, MBOAT7, TNFAIP8, GSPT2, BLTP2,
ITIH4, ATP1A4, KLHL2, VPS11, INTS5, CCM2, SNRNP35, HTRA3, COASY, SMG6, LYSMD4, ARHGDIB, INTS7, ZBTB1, CXXC5, SLC52A2, RPTOR, SELENOM, POLB, BRPF3, HEBP2, RINT1, GNB3, ZNF395, DNAJC17,
MAGOHB, LEMD2, TMEM273, VMA22, FTSJ1, CDC42BPB, LRIF1, RASA3, TLK2, DPH5, GTF2B, WDR35, PDCL, MIER1, SMIM8, TFIP11, ALG5, CLN8, RPRD1A, RRP12, PHF1, MED27, SLC35H1, L1CAM, ANAPC10,
MAFF, NSUN3, RITA1, ABCB1, WDR46, ZNF655, TGS1, ZMPSTE24, PPIP5K1, PM20D2, CAMK1, RARG, NDUFAF2, MEGF8, MLST8, PKIB, FAM120B, UIMC1, CREB3, TTC14, DNAJC12, TUBGCP6, RNF167, CTDP1, TNK2,
DHX32, NSD1, CGRRF1, TRIM26, NDUFAF6, KATNB1, ALDH1A3, MDM4, SLC25A40, SYN1, TFPI2, ADAP1, ARHGAP44, GPATCH4, CNDP2, CHCHD4, DHFR, CCDC22, TRAF2, ESRRB, TMCC1, APOE, IGSF9B, WRAP73, STRADA,
SETDB1, TATDN3, KLHL12, P2RX6, IFI30, LONRF3, WDR91, RBFA, CYB5D2, TRMT2B, ACAD11, GFOD1, PCGF3, IMMP2L, SLC37A4, NAA16, VPS26C, WWC2, ARHGAP6, ADNP2, STAMBP, LTBR, PALS1, AKR7A2, P3H1,
UBE2O, PLAA, SMARCE1, MPP3, UBE2G2, DOLK, EFNB2, ZC3H4, AMER1, MESP1, PPP2R3A, CHD1, ZNF512, RFC1, GGPS1, FAM117A, E2F3, REEP6, CXXC1, PIR, THNSL2, IFT54, KMT5A, ASS1, HECTD3,
FNDC1, DEPP1, DUSP19, ACSM5, IFT57, GCLM, SMARCA4, RAB4A, UNC45A, CDC40, PAK1IP1, NDUFAF5, POLR3F, TPST2, SHROOM3, EIF4ENIF1, CHD1L, TMEM101, GMPS, TLNRD1, SAE1, TRIM24, SPSB3, TBC1D16, CDKAL1,
SERINC2, TARS1, ABCB6, TRAPPC12, ADAMTS7, NARS2, FAXDC2, RAD51B, DGUOK, APPL2, CCDC59, QRSL1, TRIM65, TXLNG, GNPTAB, ABHD11, MICAL1, TCP11L2, AK8, ZNF326, NALF2, ABCF2, ZDHHC18, SLC20A2, TADA1,
DCAF13, DIS3L, RBM12B, DNTTIP1, LIG4, TAB1, BTG3, TRAPPC11, XRCC1, E4F1, FEM1C, C3orf18, EVI5, LOC100513362, SFSWAP, UBTF, FHIP2B, TMEM201

Genes annotated directly: confidence 1, Aarhus; Array (1836):
CADM1, XPO7, ASH1L, IPO11, PDK4, KLHDC2, KDM2A, NUP50, MRPS22, USP45, HYCC2, CAMTA2, CSGALNACT2, SMAD2, KDR, ATG2B, APEH, RBM18, SDE2, MED14, GTF2A1, GHSR, NNAT, DYRK2, LMF2,
KAT7, TANC1, STK3, CLEC16A, QRICH1, NPEPL1, ZMYM4, GNA12, EXOSC8, BMP6, GRAMD1C, UPF3B, LOC100624329, GALT, UBALD2, CDK12, SLC38A12, MON1A, LMBRD2, CDC42BPA, HM13, CCNK, DDX18, RYK, MTOR,
GMPR2, SRPRB, ASF1A, ZCCHC2, F8, PRKAG2, ZNRF2, BCL6, SETD5, RAB35, SCFD2, MCMBP, SRSF6, UBALD1, ZBTB44, WDR43, AFG1L, MFSD11, KLF6, BSCL2, IRS1, EHMT2, NGLY1, C12orf4, WDFY3,
USP38, WDR59, USP12, EBAG9, LOC110257935, SAV1, SCPEP1, AGO1, WDR12, METTL9, ZNF148, HDDC3, ZBTB11, GALNT2, SMG7, NR1D1, MBTPS1, GPBP1, PDE7A, RNF111, GLIPR2, CRYZL1, DENND1B, UNK, RABGEF1,
TRMT2A, LOC100511937, RIN3, MYCBP2, PXMP4, RBSN, ARPIN, MDC1, CNOT8, FAM81A, SAP30BP, RBM7, CHUK, COG5, C3, ZBTB38, SCAMP2, SCFD1, ING3, UBE2K, CXADR, EPB41L4B, PLEKHF1, CEBPD, U2SURP,
AFF4, B4GALT5, IQSEC1, DHX16, EIF4E, FBXO28, SPRED1, DBT, PPHLN1, CDC42EP4, XPO1, GPAA1, RHOBTB1, MORN4, PLCD1, SKIC2, ALKBH6, TCF21, C1orf74, BTRC, AIFM2, STAT2, ZBTB10, SLC12A6, ZBTB22,
TMEM243, HIVEP2, UCHL5, WDR47, LIFR, TM7SF3, HEMK1, CELF2, AKIRIN1, LRRC41, DCUN1D5, ODR4, ARHGAP21, FGF13, CCNG2, FBXO9, ELMO2, PI4KB, HYCC1, KHDC4, EXT1, PRKN, NRARP, LTN1, HACD3,
ADGRL2, IP6K1, STEAP3, FAM171A1, PTRH1, LARP4, SRP72, ADRA1B, CHIC1, FOXP4, EIF4E3, TWSG1, GART, PPP6C, RSC1A1, PPP1R12C, GLTP, HEXA, UFD1, ARHGEF17, PDZRN3, CPEB3, BACE1, ACE, HP,
RAB30, DENND4A, TIPARP, RYBP, A0A287BDP1_PIG, NEMF, GDF9, PANK1, FBXO7, PRP4K, SNX13, TXNDC11, RAB23, SNX19, TMEM165, FBXL3, ATG7, TRIM66, GADD45B, APPBP2, CYLD, TVP23C, STAT5B, CCDC93, NAAA,
PHF12, RNGTT, UBR1, MRPS18A, CERS5, FCGR2B, PIGT, ALDH9A1, FXYD5, WHR1, RETREG3, CDK8, FAM3C, FMOD, JAG2, MBTPS2, SH3D19, PDE6D, SYNDIG1, EPC2, PINX1, TM4SF18, CLCN3, SUPT20H, TSC22D2,
BRD3, CLEC1A, CCNDBP1, NOL3, CNOT6L, PPIE, AGPAT5, TPCN1, CYRIA, CLPB, NCOA5, PSMD10, GGCX, RB1, RNF2, RRBP1, DAGLA, TLK1, NDRG1, CREBBP, REPS1, BCL9, PIGB, SAMD8, SAMD4B,
CHST10, MXD1, ACTR3B, GULP1, TIAL1, UBQLN4, HEATR5A, ITSN2, PATZ1, LOC100523244, DDX54, NRBF2, COPG2, ZNF365, TTLL1, TMEM63B, RPS6KB1, HCFC1R1, ANKRD13A, SIAE, SLC6A6, ENTPD5, SBNO1, OSTM1, MIOS,
HVCN1, FBXO8, PTPRK, IFT122, PEAR1, MON2, TPP2, CAPZA2, MRPL35, ZHX1, CCN3, ABLIM2, PRKCA, POGK, MTMR10, CHD2, CREG1, PPIL3, ATP2B1, EDNRB, TTC23, DACH1, RBBP5, GARIN5A, COG7,
TMEM209, GOLGA3, METTL16, SENP3, NUP155, FBXL5, AGPS, ZFYVE1, CUEDC2, ATP2B4, XPNPEP3, EIF2B1, CMIP, ACSL3, AHR, CCDC50, PCBP4, RAB29, COL14A1, RHOJ, SOS1, CALCRL, CNPPD1, ANTKMT, POLR3C,
SYT11, VPS39, IRF2, DDAH1, MRAS, LDB2, USP30, KCTD9, RGL2, MBNL2, UMPS, RPRD1B, KIZ, MAPRE1, MICAL3, DIXDC1, SRRT, TIA1, FBXW11, HDHD2, OSBPL3, CPNE1, UTP4, COL5A2, MMP14,
LIMD1, VEGFD, BMI1, LIMS1, TRAM2, TXNRD2, K7GNK3_PIG, DGKD, PCSK1N, PLEKHA6, TENT5C, RAPGEF2, TTI2, FRMD3, DEDD, MRM3, TRPM7, ABCB10, C7, RORA, LOC100622590, PUM1, CSNK2A2, PRKCI, GALNT18,
IBTK, IRAK4, DIPK1A, AGTR1, I3LLG5_PIG, KLHL28, ATL2, ZFAND2B, SMARCAL1, TAF2, SKP2, TTI1, WBP1L, TNKS, GPM6B, UAP1, MKKS, ABHD5, BUD13, RIPK2, CRADD, BFAR, HECTD4, DCAF1, ATF3,
MEOX1, RBMS2, POLR3K, VSTM4, MTR, ATXN7, VPS41, SPAG9, MFSD6, TSC1, PES1, FBXO30, ADAMTS9, PARD3B, NPR2, FZD5, ABHD18, CNRIP1, DTNBP1, RNF170, EFNA1, LOC100152536, ATP11C, SGCE, ABCA5,
SNUPN, GNB2, OFD1, RAB11FIP2, EXOSC9, LRCH3, PITPNM2, TRIP11, RNF13, RFX1, HDAC7, RBMS1, ELP2, BRD10, NIM1K, GPANK1, SORT1, SCLY, PLSCR4, ATP1B3, SLC1A5, ICMT, RSF1, ITSN1, BCR,
SUSD6, ARFGEF1, TERF2, KDM6A, FHIP2A, ADCY9, ARHGAP29, CDC42EP3, NMD3, BACH1, GLYR1, SLCO2A1, ALG10, CAPN15, GBF1, PIP5K1A, ACP6, COMMD4, RAP1GAP2, CPSF6, CYRIB, LRRC57, STAM2, PPM1F, NEO1,
FNDC3A, SNRNP40, GAB2, COG8, TRIM27, KDM7A, ARID5B, E2F4, OLFML2A, ZFP64, CCDC71L, FCHO2, TM2D2, EXTL3, MDM2, EZH1, ZDHHC20, ZFC3H1, ATF2, CARM1, STK38, FMO2, GPBP1L1, PREB, ANO10,
ZNF445, IPO9, ACLY, ATG16L1, ANAPC15, POGZ, GET1, VPS37A, DNAJB12, WASL, UBE3B, NIFK, EAPP, GBA2, ATP9A, ZC3H14, KLF9, ATE1, UBLCP1, TEP1, SNAPC3, COMMD6, MSL2, C18orf25, GOLGA1,
HLCS, SP2, RIC8B, ARFIP1, LRP6, RARS2, LRRC20, EFEMP1, PUS1, RBM15, MKRN1, SREK1IP1, CDC26, NEDD1, SNAP23, SMC3, SLC2A12, MIMS2, AGA, UBE2W, NECTIN3, EPB41, SERTAD3, SERINC3, KIF16B,
AP1B1, GRIPAP1, SHC1, ASCC1, CD58, RPP38, ZRANB1, CPEB2, POFUT4, ZMIZ2, CAPN7, CPSF3, ELN, TMEM128, KRAS, HLF, TSHZ1, RBM26, EFR3B, TADA3, ZYG11B, NOTCH2, ANKRD9, LAS1L, RTF1,
TBC1D13, NDFIP2, RCBTB2, OAS2, PPARA, RBM5, XPC, KIF26B, SHISA5, RGMA, TSEN15, NOTCH4, OXR1, ZNF280B, CHMP2B, ASAH1, SEC24B, ZNF318, ERG, HDAC9, MAPK6, EPS15, PDGFD, SMNDC1, VPS36,
ADCK5, FAM204A, TRMT10A, SLC39A9, MMAB, ELOA, XRN2, PCCA, AMIGO1, ZNF239, LOC102159861, LIG3, CDKN2C, PTGIS, CREB1, STRIP2, LZTS2, RNF44, CREM, MTPAP, CLK1, GPATCH2L, MAPK8, SLC9A6, KLF3,
JADE2, TBC1D19, PHF19, DHRS7, NSF, DROSHA, UBE4B, HS6ST1, OXSR1, SCYL2, MED9, TRIM23, NCOR2, ZFHX3, MBD2, SLC1A3, LUZP1, SEPTIN5, CNOT11, LYVE1, PGM2L1, HMGCS1, CENPV, NAA25, LRP12,
LHPP, PARVA, SDC4, HOPX, ITPK1, MYNN, ABCB8, SEC23A, ADORA2A, SCARA3, STXBP6, PARP3, TMEM41B, PDS5B, TEAD3, CHST15, TNRC6B, PHACTR2, ATP4B, EYA3, BCAS3, VSIR, SNX17, VIPAS39, ADGRA3,
I3LKY7_PIG, SUPT5H, ESYT1, SEC14L1, WASHC4, SHOC2, CDK6, HEATR5B, IGF2R, BLZF1, NPR1, DCAKD, RER1, BCL6B, VPS53, ZNF329, SLC25A1, FLNB, IRF3, RAP2C, NR1D2, LRRC8A, ZBTB41, CCHCR1, AP1G1,
GOSR2, DGCR8, CHD7, ADCY5, TBCD, RANBP10, SS18, ANKRD52, MPP7, EDC4, EMP3, PLEKHA3, WASF2, TFB1M, C1QTNF2, CNOT4, TMEM65, CLEC2D, SUPV3L1, SMAP2, SUOX, HIRA, CEP350, MMD, SETD7,
IL17RD, SPAST, COL8A1, ATOSA, PPP1R15B, RCOR3, DPYD, SPPL3, KDM1A, NCBP3, ZMYM5, MBD6, PPCS, JAM2, PARP2, DNAJC14, GUCY1B1, SUPT7L, SLC25A38, ST7, CYB5B, RETREG2, TIMCC, OGN, SOX17,
RBM6, PCGF5, PDCD4, SRPX, GPHN, SEC24C, CYTH1, CLINT1, SOCS5, MTREX, GIT1, USP3, SRPK1, TMOD3, NME6, ELF2, ATP6V0D1, AKAP9, TRAPPC8, SRSF11, MAK16, MMP11, DSG2, MATCAP2, FBLN2,
RGS7BP, ADCY4, NQO2, MOSPD3, POLR2B, COG6, LOC100738642, SPON1, SLC22A17, POM121C, WIPF2, EIF2B2, ACTN1, MNDA, DTD1, SLC33A2, LIMA1, SIDT2, LOC102167001, FYRD1, ZFYVE21, COPZ2, ST7L, GAS7, FUCA1,
STX6, NUP133, SPRY2, SEC24D, DCLRE1A, EIF2B5, FGD4, OSTF1, POLR2A, CNOT2, AP4E1, CTIF, FAM185A, AEBP2, PRLR, MRPS2, PWWP3B, NAGK, TENM3, FBXW4, RIC3, JAG1, STK26, TACO1, ARPC5,
KLF13, ZBTB7A, RAPGEF5, CCL4, PCNX1, METTL3, ADGRD1, AIG1, MBD5, MOSPD1, TBC1D9, ERMP1, PTEN, MAPDA, CRACD, SFXN4, DDX50, PI4K2A, SMC1A, LEMD3, NCK2, DPF3, AP4S1, PTPN9, MCM3AP,
ASXL2, TRNAU1AP, CYGB, ADAMTSL4, INSIG1, NFYB, ANKRD6, B3GALNT2, SLC39A7, ERLEC1, TAF5L, TMEM120B, SMARCB1, USP15, F1SCQ0_PIG, NSD2, HS1BP3, TESK1, LSG1, NCOA3, EP300, BRD4, MSMO1, CARD10, RASIP1,
BTBD7, SUPT3H, PEG3, KAT6A, HRH4, SETD9, ELF1, TUT7, AIF1, RASSF8, ABITRAM, CIZ1, MATN2, GRAMD1A, GLS, TMX1, ANGEL1, ARRB1, NCOA2, BTBD9, VARS2, IARS1, CNOT3, NUP153, UNC5B,
VAMP4, FAM174B, SCAF11, SEC22C, RPP30, SLC25A28, CHORDC1, CHD8, KAT8, RRP1B, ANAPC7, GABBR1, BNIP2, CCDC90B, POLR2C, DXO, USF1, ANKRD11, ENTPD4, GLIS2, ROCK1, ESF1, OCRL, MXD4, HDAC4,
PANK2, CASZ1, TSPYL2, INPP5J, LATS1, CLN6, ZSCAN29, SLC44A1, PAK1, SMAP1, GK, MRPL50, ACER3, MED12, NUDT4, RFC3, MME, SLC25A26, MYO1E, SPOPL, SLC25A29, PLEKHA8, JPT2, FEZ2, ADGRG1,
ZXDC, VPS4B, BMPR1A, SIKE1, RPS6KA3, SCAF4, USP34, ANXA1, PAXBP1, UBE2Z, GBA1, IFIT5, WIPF1, BUB3, FBH1, GORASP1, BRIX1, PDGFRA, LMBR1, PHF2, ESS2, GNB1L, LRP11, SEC23IP, NBN,
GALNT1, LPP, TSNAX, KIFAP3, VPS13D, DESI1, AMOT, DR1, EXOSC4, DICER1, UVRAG, AGK, SPRED2, DESI2, CD302, ACP1, NES, PLAGL1, CHN2, MSANTD3-TMEFF1, SOD3, LTA4H, CASC3, PISD, TAOK3,
DOCK9, PLXDC1, LOC100522887, ORAI3, ITGA10, SH3PXD2A, RUNX1T1, HECA, ANKIB1, PLEKHA2, CYBB, SRC, PLOD1, KTI12, NOP58, FOXO1, TRIO, RAB31, APBB2, KDM5A, TNFRSF11A, ABI1, GMPPA, ORMDL1, ADAM11,
FAM199X, NCBP1, WFDC1, JAM3, RNASET2, PHF11, EPHA7, GARRE1, TBC1D23, STAM, HSPH1, TMUB1, LXN, SAP130, SERPINE2, TPR, HLTF, BAZ1B, ADGRL4, FNBP1, TBC1D17, SPI1, SLC3A2, SDK1, NUAK1,
ARMC1, KDELR3, CYTIP, PPP1R7, LSM6, CREB3L2, SLC35A5, OMD, SNX5, GNPTG, CNNM3, CTPS2, KATNAL1, TMEM131, METAP2, GFPT1, PRUNE1, MTMR7, SLC19A2, AMDHD2, IRAK1, FUCA2, P4HA1, B4GALT1, DDX21,
RBFOX2, AFDN, CREBRF, SGK1, IFT52, PARN, DRG1, DLGAP4, GTF3C5, PIH1D1, ATP9B, TMBIM4, YIPF2, PM20D1, DIPK2B, PAH, SLC25A37, PSPC1, CSTF3, SNTB2, SULF2, UGCG, NABP1, MTO1, TCTN1,
ARRB2, PLEKHM1, PARL, SPTLC2, KPTN, OAS1, FXN, NEDD4L, WTAP, METAP1, RCC2, AFTPH, LMAN1, IKZF5, TPRA1, BTNL9, DYNC1I1, CBX5, PTPN12, ZFYVE9, FUT8, PAFAH1B2, BDP1, SDC3, PFKFB2,
NHSL1, LRCH4, CHMP4A, INTS3, LDLRAP1, ASB6, ACTR8, I3L9Z6_PIG, MINK1, P4HA2, KANSL1, ROCK2, PHKA2, UBXN2B, BRPF1, LACC1, PSEN1, ALDH18A1, DEF8, ACVR2A, NAA35, MEMO1, KLF4, MTSS1, CCDC186,
NIBAN2, HELZ, C1orf131, CEP68, NTN1, MARCHF5, GALNT7, PFKP, DNAJC13, NABP2, IST1, MBIP, FCHSD2, TRRAP, ADAM19, SUDS3, THAP5, IFT46, RANGAP1, TMEM254, LINGO1, PCSK7, CASQ1, MARCKS, DCUN1D3,
TRAPPC4, PRDM4, GAREM1, NPRL3, PCNA, CYP2U1, AAR2, MTF1, RIT1, MMS19, SF3A3, SCARB1, SDC2, CASD1, MAP2K4, ARL15, LIN7C, WBP1, KCTD1, RCOR1, FAR1, IL17B, BAZ2A, PANK3, GPR155,
CHMP5, CUL2, INPP4A, VIRMA, ERO1A, NUP214, LZTR1, NXT2, TPPP3, RANBP9, BLOC1S2, TMEM43, NOX4, NACC1, TMEM170A, PI16, ENTPD1, TRA2A, PLOD2, PIK3C2B, MRPL48, TMEM184B, ULK1, PCDH17, CTTNBP2NL,
FBRSL1, ID2, GRB14, ACP2, MIEF1, PHEX, DENND4C, VPS54, RERE, ENAH, SNAP29, COQ2, VMP1, FGFR1OP2, UFL1, ELP1, SEL1L3, TERF1, RAB11A, STX5, ACKR3, TPST1, SRGN, AGO4, PSMD12,
CDK19, ITGA3, OAF, TMEM214, SH3BP5L, WWTR1, GALNT10, SMAD3, LOC100524144, RPS6KC1, DPAGT1, ARID1A, VCAN, AZI2, ANXA4, RWDD4, MRTFB, TMEM87A, ASCC3, MYO9A, SEC63, EMCN, PHTF2, NEB, CIAO1,
USP19, ADAM9, CPD, PTPRG, F1RW79_PIG, PLXND1, AKAP12, CDK5RAP2, MAPKAPK5, KDM8, ZNF521, PKN2, TNRC18, DDX28, SCAF8, TMEM204, MXI1, RBCK1, EIF4A3, TEAD4, NUP62, CDK10, BROX, KCTD5, TPD52,
ABI3BP, AHCYL2, ABRAXAS2, PCIF1, ACVR1B, MTMR3, NIPBL, MECOM, NUS1, SIRT5, ZNF507, PIGO, PEX1, BTBD3, RBPJ, DENND10, SKIC8, RAB9A, SPPL2A, JMJD8, UGDH, PIK3C2A, PUM2, RALGDS, MTHFD1,
PEDS1, KAT14, CPED1, KMT2D, KDM5C, EXOSC10, FRMD4B, DNAJB11, HYI, TENT5A, NR2C2, R3HDM1, ENOPH1, EFCAB14, PLBD2, ERAL1, RAB40B, TOX4, WDR48, C6orf89, ZCCHC14, TMEM33, PYROXD2, NME1, BMP2K,
TM2D3, UBR2, TBC1D8, PCM1, MRPL19, FUOM, POLR3GL, STX2, FAM114A2, LOC110258620, LPIN3, TTC3, AHCTF1, SCAPER, PRPS1, FMR1, PAN3, TNPO1, RAB22A, HRH1, ROBO4, TMEM52B, PIP4K2A, CLK2, MIF4GD,
GUF1, SSH1, ATG13, AREL1, TMLHE, VTN, MKNK1, DKC1, TMEM184C, SEPTIN11, KCNJ11, WDR70, PRKAA1, PI4KA, KLHL18, ORC4, BCL9L, MORC2, FAM13C, TAB3, BCKDHB, PARP4, CSTF1, ZNF770, FPGS,
MCAT, HERC2, CD53, CCDC149, ZNF462, MINDY1, CDK5RAP3, HERC1, NHEJ1, F1SDC8_PIG, SMU1, FBXL4, HEYL, NCKAP5L, EPC1, CWF19L2, KITLG, PPIG, E2F6, FAM8A1, SNRPA, MOB1B, UGP2, REEP1, ZMIZ1,
USP4, LDB1, RTL6, CABIN1, SLC25A36, VKORC1L1, ASAP2, SP1, TMED3, GTF3C4, PDZD8, CUX1, DENR, DDX1, AGFG1, ARHGAP31, SNRK, REEP3, LPAR1, STT3A, INTS6, ACIN1, KLHDC10, UBE4A, NIT1,
TRIM44, ANGPTL2, GIT2, IL17D, LPIN1, ADORA1, PDPK1, ZZEF1, PRPF39, PRCC, BBX, KCTD2, EP400, ZMYM3, DNTTIP2, BTAF1, HIP1R, PCNX4, AMZ2, IL4R, SF3B4, ZNF609, CFH, TSPAN14, ZDHHC16,
MGAT5, SLC25A44, TFPT, TTYH3, PTPRB, TMEM185A, ARMH3, SP3, DOCK1, TMEM183A, NAA15, MED1, RTCB, MAP1B, SEC61A1, ZC3H15, IRF9, DPF2, KIF13B, PPM1L, ACTL6A, PHLDA1, TUBB2B, INPP5F, SLCO5A1,
TRMT112, MTMR2, ABCE1, HACL1, NR2F2, ADO, TEX264, PRKD3, PLPP4, QTMAN, TULP4, STXBP1, RNF181, PLAT, TBX3, SRP9, FAM76A, ASH2L, HMG20A, SGPL1, MALT1, THBS2, GSR, KMT2C, THOC2,
ITPRIP, EIF2S1, ATP6V1A, PEAK1, EXOC6B, ING4, HDAC2, LRRC58, SMPD4, SFT2D1, PHIP, VHL, RAB3GAP2, TCEANC, PPP1R9A, CD2AP, SLC71A1, MMUT, SNAI2, AP1S2, PDK3, FZD7, RBFOX1, MRC1, DHX15,
KLHL9, TAF4, PCDH1, CDC42SE1, KIF7, RAPGEF4, TTLL7, STX17, RGL1, CIAPIN1, RBBP6, KIF1B, ZKSCAN1, TNPO3, NFKBIA, FEN1, MAP4K4, MTHFR, STAT5A, LTBP1, PITPNB, UHMK1, ATF7, NBL1, SLC39A1,
SLC22A3, PAPSS2, DAB2IP, VEZT, FBXO42, ITGB1BP1, DUSP11, TANGO2, TRIM39, ADAM10, NTAQ1, DCTN5, TBL2, PEMT, MRTFA, ZZZ3, CARNMT1, CRBN, EMC1, STAG2, ARHGAP24, NXF1, SORCS1, TLE2, SLC61A1,
MPPED2, GM2A, GAMT, DYRK1B, BMS1, ZBP1, TADA2A, RCBTB1, RIDA, PDGFRL, CDC5L, ALG3, LOC100521688, SLC50A1, KDM5B, NKAPD1, FNBP1L, LOC100620521, NCBP2, POSTN, GOLM2, PHRF1, CAPZA1, OTUD4, LOC100621521,
NCK1, KAT6B, ARFGAP3, TGFBRAP1, ZNF384, SUFU, IQGAP1, SLC9A1, ZDHHC2, WDR20, DYNC1LI1, CAMSAP1, TXNDC12, STXBP3, MEOX2, EXOC7, BLTP3A, STOM, MAP4K3, TTC9C, PEX5, DHDDS, TGFBR3, RNF125, GPC3
